Gene list: intracellular protein transport
Species: Homo sapiens
Database: Harmonizome dataset GO Biological Process Annotations 2023
Description: The directed movement of proteins in a cell, including the movement of proteins between specific compartments or structures within a cell, such as organelles of a eukaryotic cell. (Gene Ontology, GO_0006886)
Link: http://amigo.geneontology.org/amigo/term/GO_0006886
Set type: biological process
Association: gene-biological process associations from curated gene annotations
Measurement: association by literature curation

Genes (326):
ABCA12 ACD AKAP6 AKIRIN2 AKT1 AKT2 ANKLE1 AP1M2 AP1S3 AP2A1 AP3B1 AP3D1 AP4B1 AP4E1 AP4M1 AP4S1 APEX1 APLP2 APPL1 ARCN1 ARF1 ARF3 ARF4 ARF5 ARF6
ARFGAP3 ARFIP1 ARFIP2 ARFRP1 ARHGEF2 ARL1 ARL11 ARL14 ARL17A ARL4A ARL4C ARL4D ARL5A ARL5B ARL5C ARL6 ASPSCR1 ATP6AP1 BAG3 BCL3 BCS1L C17orf75 C2CD5 CACNG2 CACNG3
CACNG4 CACNG5 CACNG7 CACNG8 CALR CAMSAP3 CCHCR1 CD74 CDC37 CHP1 CLIP3 CLTC COG7 COPA COPB2 COPZ1 COPZ2 COX18 CSE1L CTSA CTTN DESI1 DNAJC15 DNAJC19 DNAJC27
E2F3 EGR2 EHD1 EIF2D EIF4ENIF1 ERP29 FAM53A FAM53B FAM53C FAM91A1 GABARAP GCKR GGA1 GGA2 GGA3 GIPC1 GPIHBP1 GRPEL1 GRPEL2 HDAC6 HEATR3 HERC2 HGS HIKESHI HOMER3
HPS4 HSPA9 IFT22 IFT27 IPO11 IPO13 IPO4 IPO5 IPO7 IPO8 IPO9 KATNB1 KIF13A KIF13B KPNA1 KPNA2 KPNA3 KPNA4 KPNA5 KPNA6 KPNA7 KPNB1 LAMP2 LAPTM5 LMAN1
LOC107984156 LTBP2 MAIP1 MAP1LC3C MMP12 MVB12A MYO6 NAPA NAPG NGFR NLGN1 NPAP1 NPM1 NSF NUP107 NUP133 NUP153 NUP155 NUP188 NUP214 NUP42 NUP50 NUP62 NUP85 NUP88
NUP93 NUP98 NUTF2 NXT1 NXT2 OXA1L PAM16 PDCD6 PHB2 PHIP PICK1 PKD1 POFUT3 POM121 POM121B POM121C POM121L2 PPP1R10 PREB PRICKLE1 PTPN23 PTTG1IP RAB14 RAB17 RAB18
RAB19 RAB1A RAB1B RAB20 RAB21 RAB22A RAB23 RAB24 RAB28 RAB29 RAB31 RAB32 RAB35 RAB38 RAB3GAP2 RAB43 RAB5A RAB5B RAB5C RAB6A RAB6B RAB6C RAB6D RAB7A RABL2A
RABL2B RABL3 RAN RANBP17 RANBP3 RANBP3L RANBP6 RANGRF RASSF9 RIC1 ROMO1 RPAIN RPGR RPL11 RTN2 SAR1A SAR1B SCFD1 SCFD2 SCG5 SEC13 SEC16A SEC23IP SEC31A SEC31B
SEPTIN9 SIL1 SLU7 SMURF1 SNF8 SNX1 SNX13 SNX15 SNX17 SNX27 SNX31 SNX6 SNX8 SNX9 SORL1 SPRN STAM STAM2 STAT3 STK3 STK4 STRADA STRADB STX10 STX11
STX12 STX16 STX17 STX19 STX1A STX1B STX2 STX3 STX4 STX5 STX6 STX7 STX8 STXBP1 STXBP2 STXBP3 SURF4 SYK SYNDIG1 SYNRG TBC1D13 TECPR2 TGFB1 TIMM17A TIMM17B
TIMM21 TIMM23 TIMM44 TIMM50 TLK1 TMED1 TMED10 TMED2 TMED3 TMED4 TMED5 TMED6 TMED7 TMED9 TNPO1 TNPO2 TNPO3 TPR TRAK1 TRAK2 TRARG1 TRIM23 TSC2 TSG101 TSNARE1
UBAP1 UNC93B1 USO1 VIPAS39 VPS25 VPS26A VPS26B VPS26C VPS28 VPS29 VPS33A VPS33B VPS35 VPS36 VPS37A VPS37B VPS37C VPS37D VPS45 WLS XPO1 XPO4 XPO5 XPO6 XPO7
YWHAH
